Set: PMC12317403-CAS-116-2064-s001.docx-0-AR_AR
Species: Homo sapiens
Database: Harmonizome dataset Rummagene Transcription Factor Associations 2026
Study: PMC12317403
Set type: transcription factor
Association: gene-transcription factor associations from automated text-mining of biomedical literature
Measurement: association by text-mining

Genes (13):
BRCA1 CD274 CTNNB1 EZH2 FLT1 IDH1 KDM5A MPL NOTCH1 PDGFRA RARA SF3B1 TSC2
